# developing hermaphrodite gonad

Organism: Caenorhabditis elegans
Source: Alliance of Genome Resources curated wild-type expression

immature gonadal structure of hermaphrodite.

Genes expressed here (17):
- zip-8 (bZIP transcription factor 8): (L2 larva Ce, in situ reporter) PMID:22901814
- ceh-38 (Homeobox protein ceh-38;One cut domain family member): (L3 larva Ce, in situ reporter) PMID:22901814
- pha-4 (Defective pharyngeal development protein 4): (L3 larva Ce, in situ reporter) PMID:22901814
- efl-3 (Transcription factor efl-3): (L3 larva Ce, in situ reporter) PMID:22901814
- egl-13 (HMG box domain-containing protein;Transcription factor egl-13): (Nematoda Life Stage, in situ reporter) PMID:23586691
- mir-237 (ncRNA): (L3 larva Ce, in situ reporter) PMID:16217741
- lir-2 (C2H2-type domain-containing protein): (L3 larva Ce, in situ reporter) PMID:22901814
- ztf-7 (Zinc finger protein ztf-7): (L4 larva Ce, in situ reporter) PMID:22901814
- attf-4 (AT hook-containing protein attf-4): (L3 larva Ce, in situ reporter) PMID:22901814
- F57C9.4 (C2H2-type domain-containing protein): (Nematoda Life Stage, in situ reporter) PMID:22901814
- ham-1 (Stork-head box protein ham-1): (L4 larva Ce, in situ reporter) PMID:22901814
- lin-4 (ncRNA): (adult Ce, in situ reporter) PMID:16217741; (L4 larva Ce, in situ reporter) PMID:16217741; 1 more
- jun-1 (BZIP domain-containing protein;Transcription factor jun-1): (Nematoda Life Stage, in situ reporter) PMID:23586691
- lep-2 (E3 ubiquitin-protein ligase makorin): (all stages Ce, in situ reporter) PMID:26811380
- fos-1 (Transcription factor fos-1): (L3 larva Ce, in situ reporter) PMID:22901814
- blmp-1 (B lymphocyte-induced maturation protein 1 homolog): (L3 larva Ce, in situ reporter) PMID:22901814
- isw-1 (Chromatin-remodeling complex ATPase chain isw-1): (L4 larva Ce, in situ reporter) PMID:22901814

Further genes annotated to more specific terms (1):
pnc-1

Identifier: WBbt:0006903
Parent terms: is a hermaphrodite gonad
Child terms with annotated genes: dorsal uterine precursor cell (1)
